# ISL1 (ISL LIM homeobox 1)

Organism: Homo sapiens
Source: TFLink, small-scale evidence

Targets (3):
- MEF2C (myocyte enhancer factor 2C): chromatin immunoprecipitation assay, inferred by curator [GTRD, TRRUST]; PMID 23152444, 29087512, 27924024
- GCG (glucagon): inferred by curator [TRRUST]; PMID 29087512, 21824252
- FGF10 (fibroblast growth factor 10): inferred by curator [TRRUST]; PMID 22303449, 29087512
